PANC 08.13
Homo sapiens, Harmonizome dataset Klijn et al., Nat. Biotechnol., 2015 Cell Line Gene Expression Profiles

Set type: cell line
Association: gene-cell line associations by differential expression of gene across cell lines
Measurement: gene expression by RNA-seq

High expression (686):
TTLL5, FAM111A, ELOVL6, SPTLC2, EAPP, GTF2A1, SNW1, ADAM9, SNX6, BAZ1A, ACP6, CHD8, CDC42EP2, ARHGAP5, MIR4709, PSEN1, DLGAP5, CMTM7, PLAAT4, ORMDL2, RPL36AL, PNP, WDHD1, INSIG2, NPC2,
HECTD1, DCBLD2, TMEM87B, ZDHHC5, FREY1, ITPRID2, AHSA1, ALG1L1P, VILL, ERAP2, PTPRJ, ATG14, STRN3, FLJ23867, MTAP, RBMS2, AGO2, SLIRP-OT1, MYL12A, PRORP, CMTM6, HOXB7, ALKBH1, GALNT7, EZR,
GALNT12, ERG28, CHURC1, GCOM1, SRP54, CLVS1, PIP4P1, ARF6, SMAD3, LIPH, DNAJA1, GALR2, RNY5, PCNX4, ABHD5, TGFBR2, RABL2A, ACER2, CIPC, AREL1, SLMAP, TM2D2, YBX3P1, NEMF, ZDHHC3,
ITGA2, CGRRF1, RALGAPA1, DOCK9, TOX4, MST1R, CTNND1, AHNAK, CNIH1, ZFP91, TMX2-CTNND1, B4GALNT3, SLC9A7, PCDH1, CASP4, NIPAL1, VIPAS39, PLPBP, SDHAF2, NXF1, AP2B1, LOC90784, MYD88, TMEM216, EPHA4,
SPATS2L, FLNB-AS1, ARHGAP42, TJP1, MAPK1IP1L, ULBP3, SUPT16H, SIPA1L1, MPZL3, PPP2R3C, CTDSPL, ESAM, MKRN2OS, LETM2, AQR, SNX19, ACTRT3, CHMP2B, NUDCD1, DYNLT1, SLC22A20P, ARHGAP26, TCF7L2, ANO1, RIGI,
ST14, SEMA3A, TMED10, FBXO34, SYNJ2BP-COX16, SPNS2, BATF2, PLEK2, MYO5C, SLC20A2, FAM86JP, AP3M2, SPATA6L, TNFRSF21, FLNB, OAS3, CIMIP2A, SAMD12, ZFP91-CNTF, GSDMA, BAG4, WHAMM, PRDM10-DT, MIR3614, PIGW,
PRDM10, PDLIM5, TMC5, CD2AP, PLAT, SOCS4, TJP2, MAGI1, COX16, APEX1, MED6, LSM1, AKAP12, RBM7, GULP1, DGCR2, RAB11FIP1, SAV1, DLST, TXK, LOC100506499, PYCR3, FLJ32255, FLJ13224, LRRC57,
G2E3, LASP1NB, SUSD1, PP2D1, LRRC69, ELOVL7, GBP3, ITPRIPL2, STYK1, ZNF468, ERLIN2, MANSC1, ZNF888, DAAM1, PARD6B, NMI, GNE, ANTXR2, AP4S1, PARP12, GPRC5A, ZDHHC13, SLC45A3, MAPKAPK3, TRIM54,
CANT1, RFT1, BCL10, CSNK1G1, FAM3C, DCBLD1, FOS, SGMS2, ABHD17C, PSMA6, EED, ELOC, STK39, LRRFIP1, SEPTIN11, WASHC5, BRMS1L, ANKRD50, DGCR11, TACC1, FBXL2, MAP4K4, CDKN3, BID, TTC9,
RASA1, ARHGEF12, MUC6, RARRES1, C1orf116, SYTL3, CHKA, VPS37B, PRR29, SLIRP, MEGF9, RETREG3, C3orf52, AQP6, PKNOX1, BMAL2, HPSE, ANGEL1, TMEM245, EIF3IP1, UST, RPS29, TIMM10, XRCC4, ZNF28,
FAM111B, MAL2, ST3GAL1, EFR3A, TRIM25, ZNF702P, MRPL15, PPL, TMEM179B, KLHL2, RAB5A, SLC37A2, TM4SF1, LOC338667, FAM86FP, NR1D2, IFIT2, ARHGEF28, PTK6, CLP1, ITGA6, DDX60, ADAM32, SPTSSA, RNPEPL1,
NEK9, MIR4263, MAML2, MYO6, POMK, UBE2W, PLAAT3, UBE2E3, PRKCH, MISP, FAM177A1, MACF1, FAM86C1P, TMEM181, TMOD3, ERN2, SLC35A1, REEP3, LOC100507033, LOC100129550, CDCP1, PGM2L1, TGFA, EXOSC7, NAA30,
TMEM123, ANXA2R, H1-0, ACSL5, TRNT1, ISCA2, PPP2R5E, SLC7A11-AS1, PARP14, SNORA53, SMAGP, INPP4B, LOC728975, TOGARAM1, GRIN1, LOC100506606, PDZD8, LRP5, LRR1, SLC12A6, ELOVL1, DOLK, DTX4, ATP2C2, PKIB,
FAR2, ARHGAP32, AZIN1, APLP2, MBIP, UBE4A, CDON, SAP30L-AS1, MSMP, CYSTM1, TFPI, MYOM1, RHPN1-AS1, LOC100287290, WDR38, BCL9L, NBPF10, RNU7-1, VSIG10, CD274, NPAT, ATAD2, PBDC1, SP140L, DSCC1,
ARFGAP2, MUC4, DDX6, LINC01465, DDX60L, NAPRT, GTF3C6, MIR4775, MTMR2, ACP2, TRAK1, LPCAT4, PRPF3, ZNF620, FOCAD, FAM222B, AP1S3, ERO1A, RASSF3, PALS1, HHEX, CAPN1, GPHN, LDLR, GMFB,
LCOR, HSD17B12, TMEM51, SNRK, RAD51, FCHO2, CXCR5, GCH1, EPS8, TMEM260, UPK2, TSSK2, CHST6, MGAT2, TBC1D2B, MTBP, PTK2, CYP3A7, FUT8, SCARNA22, FOXP1, MUC20, TMBIM1, FGD4, PAFAH1B2,
HERC6, PANX1, SCNN1A, MIR3605, LCA5, ASAP2, NCBP1, PSMA3, SMURF2, CDCA5, PLEKHM1, CHRNB1, ANP32CP, ASPH, BTBD10, PAK6, FNDC8, PGCKA1, RAD21-AS1, PLAC8, LDHC, POP1, ZNF525, MGC16275, MIP,
ENDOD1, PTPN4, HOOK3, NUBPL, PLSCR1, ANXA2P2, C11orf65, MRPL49, APOL3, CHCHD7, SLC35F2, ZFP41, PLEKHA7, SLC18A2, USP43, AIG1, ARHGAP1, NIPA1, JMJD7, MROH6, ADGRG6, MET, GFUS, ALDH1A3, CEACAM1,
SH3RF1, PPP1R14B, PDE2A, TRIM21, F3, OSBP, ENTPD3, TSPAN1, LACTB2, PELI2, INO80, SNORD4B, C3orf38, AMPD3, IRS1, RNF149, BZW1, TMEM126A, ALAS1, DNMBP, NBPF8, AQP3, EMP1, ACVR2A, PLEKHA8P1,
IFITM10, PAX6, DNTTIP1, CCNI2, ZNF341, CDIN1, EIF3H, MAPK1, DTX3L, MPL, QSOX1, MED30, DNAJA4, BMP4, BARD1, ERMP1, PDE8A, MYADML2, SAMD9, MIR4761, EHF, ATG2A, PRKAB1, PTPN3, IL17RA,
ANP32AP1, ADAM10, SLCO4A1-AS1, PHC1, GTF2IRD2P1, SEC22A, RTKN2, PARP4, OTUD6B, TMC6, GCC2, MCL1, CYB561, MORC4, PARP10, MED17, FRMD5, CASP8, SLC45A4, CAPRIN1, GPHRA, DIAPH1, ARPP19, LOC286190, SDF2,
API5, SORL1, KCTD14, UTP23, SP100, TMEM127, KIF15, RHOF, ZNG1E, IQANK1, FAM86C2P, CGN, SP110, COMMD5, IL15RA, SQOR, ADAM8, LYPLA1, FNDC3B, DNALI1, GPR39, TRMT5, PDE12, SHMT1, PTPN18,
SIX4, DNAAF19, NCKAP1, LOC729603, GALNT4, EI24, M6PR, SUSD6, SPRED1, EMC4, AK3, LRRC8A, SLCO4A1, RFFL, CERS6, PPP2R1B, ZNF551, MIR937, SLC1A1, GDPGP1, MT-TC, CHRNA5, TMEM51-AS1, TMEM120B, EXPH5,
TGM2, MEIS1, PEX26, CTR9, RGS2, CLDN1, LOC100507424, SPATA7, PICALM, ACER3, RAD51L3-RFFL, DYNLL2, ARHGAP18, S100A10, EIF1AD, CRYBG1, RAB11A, RHBDF2, SNORA50A, CEP76, PRECSIT, GPAT4, LOC400590, EVPL, ABRACL,
TYW5, NSD3, ANXA3, F2RL1, FDX1, TMEM62, CYSRT1, ATP13A2, POC1B-GALNT4, SUCO, IGF2R, CDR2, IFIH1, ACO1, WWP1, NFE2L3, UBR1, MIR4435-2HG, ICMT-DT, S100A11, KIAA1143, OCLN, KCTD5, EPPK1, MIR1178,
CD59, RAD21, KCNQ4, SNORA59A, SEL1L, MT-TY, CIMIP7, EHD4, TMED10P1, NYNRIN, SNORA2C, AK9, CDC14B, SDCBP2, CA14, OTUD4, LOC642441, LAMA3, MGAT5, TOP1, MRPL40, TNIK, CYRIB, ITCH, LTBR,
SIRAL1, SPAG1, CCNYL1, SERINC1, NAA40, HMGA1, IL17RD, SNAP29, NOTCH2NLA, PLCXD2, B3GNT5, RNF26, TAS1R3, CYFIP1, STK3, SEC11A, CLSTN1, TCAP, MX1, PRMT2IP, TMC7, SIGIRR, ATG13, SACK1H, SCAND2P,
TEFM, BTBD18, TATDN1, FMN1, KAT6A, SFMBT1, OAS1, B3GNT7, KATNBL1, STYX, AAGAB

Genes (878):
RFXAP, PMF1, PMF1-BGLAP, NRSN2-AS1, LOC441124, TMED1, LOC100130357, RABGGTA, ASPSCR1, DDRGK1, BTN2A2, ZSCAN9, ZNF75A, IDH3B, UQCC2, C14orf93, LINC01023, DCST2, ERMAP, SPAG7, SNHG7, VPS16, ATP6V1E2, NT5M, DICER1-AS1,
PHPT1, IBA57, ZNF414, MINAR1, MAP4K1, MEIOB, NSFL1C, SARS2, ZFP69B, TBC1D20, BTN2A1, GRK3, CFAP70, LOC100506136, SNORA51, LOC100507501, ERCC6L2-AS1, AP5S1, MATCAP1, C1QTNF3, TMEM91, TRIM17, AZIN2, TRIM52, SNORD62B,
FAM229A, DIPK1B, STOX1, RBBP9, RHOQ, PCED1A, MTX3, IDH3G, DXO, SLC1A4, HIGD2A, PCCB, PGBD1, ZNF337, IPO13, NDUFB2, MYLK4, KAT14, SDHAP2, PAN2, SNORA56, ENO1-AS1, DLG2, BTN3A1, SNORA55,
MRPL54, LOC100289092, BNIP1, NDUFB11, ASPRV1, ACSBG2, PSTK, SOX12, ZBED3-AS1, INTS7, GNAS, NCOR1, LRRIQ3, LOH12CR2, YJEFN3, USE1, RAD23A, ZNF461, ZNF343, MR1, SMIM11, MAGED1, PARVB, NDUFB2-AS1, DHRS4-AS1,
HAX1, ZNF254, KAT8, CLYBL, MRPS26, DPY19L2P3, NAA20, GZF1, RAB3GAP1, MKKS, ARMCX3, UXT-AS1, SNORD77, MLST8, SEC14L1P1, INTS10, LINC00174, RNF216, LOC440600, SKIC2, SNRPB, ZNF133, RAB24, LOC100270804, STON1,
DLEU2L, RNF24, TCF25, LOC100130219, MIR1254-1, SCRN2, SELENOO, SNORA10, SMIM30, BTN2A3P, SMAD9, MIPEPP3, FBXL9P, ACHE, NAPB, DNM1P35, ZNF784, PRIMPOL, SCUBE3, ZNF213-AS1, MPP1, KMT2E-AS1, LOC439994, SEC23B, ZBED8,
CC2D2B, HSD11B1L, NOP53, GARNL3, MTCP1, FERMT2, CENPT, LOC100505716, POLR1HASP, LOC100288162, PSMG4, RNF216P1, GAMT, SLC25A46, FAM3A, DRC8, CDK10, LOC100506596, PEMT, DCTN4, ZNF544, NAIP, ZHX3, ZC3H18, LOC100131655,
SNHG9, USP21, EMD, KATNAL2, LRFN1, NDUFAF5, MICU2, ARAF, CRLS1, CEP83-DT, SCARF2, CD99L2, AEBP1, DPY19L3, GHRLOS, ZNF503, SMIM26, MPC2, SMC1A, GRAMD1A, ATP5MC2, LINC00999, EID2B, RETREG1, VPS35L,
BOLA3-DT, PRR3, ALKBH7, YJU2, TMEM120A, GPI, STPG3, DDR2, THOC6, SETD4, ZNF329, MSI1, A1BG-AS1, ZNF397, MRPL42, RAVER1, C20orf144, HNRNPU, LOC285819, DTWD2, NANP, LINC01011, MCM8, CLASRP, LOC654342,
DAPK2, ZNF649, PMPCB, RFTN1, COX20, TARS3, PLEKHG4B, CHMP7, UXT, MED12L, ZBTB17, SNORD65, LOC100506014, POLR2J4, PRAF2, ABI3BP, KDM5C, LOC100506844, FAM219A, ZNF830, DDX59, NDUFS6, PPFIA4, BTN3A2, ARL13A,
EMID1, HDHD3, SNORD23, NETO2, ZSWIM8, ZNF595, UBE2Q2, SCAMP3, MAGED2, TIMM13, SNORA57, ZNF692, PRDX3, SNORD104, LOC100506518, METTL25B, SMARCD3, KDM8, CERCAM, TP53I13, HSD17B6, ING2, WDR4, SNORA84, FAM8A1,
NSL1, BGLAP, MYO1F, FBF1, LOC100129917, MIR3651, LDB1, ZSWIM8-AS1, SNORD58A, PCIF1, SLC16A4, GAPDHS, ADISSP, ARHGAP33, PSMD8, DNAJA3, LOC100128908, ALKBH3, ZSCAN5A, LOC100147773, PRR22, ZNF35, SNORD86, SNORD48, POLR3F,
LOC100505771, TMEM168, NAXE, SNORA17A, MBLAC2, ZCWPW2, STON1-GTF2A1L, CREM, LOC401320, ZBTB21, FECH, MED24, ALKBH5, LINC01431, ATAT1, LOC100133331, CCZ1B, LARS1, CPS1, PRKD3, QPCTL, PRPS1, KIZ, INSRR, DEXI,
C9orf40, VBP1, MICOS13, COQ9, DELE1, TTC23L, SIRT2, MRPS18B, FBXO31, SNORA65, SNHG19, NAA10, NRDC, PET117, SLX4IP, TFPT, ANKRD31, SNORA26, CCDC162P, IQCC, PODXL2, RAPGEF4, REX1BD, ITIH4, CBFA2T2,
FGGY, TP53TG1, NDUFS7, TMPRSS5, APOBEC2, MARK4, PHKG2, NFKBID, ALDOA, POPDC2, SNORD50A, CMC4, MIR3153, ACIN1, EWSR1, POLR3D, ZSCAN12, TECTA, ID3, THAP8, PTOV1, KPTN, ZC3HC1, URB1-DT, BTN3A3,
SMG5, PPP1R3F, EOLA2, C1orf53, LOC100506207, TADA1, HCST, PEX19, IKBKG, WASH7P, ATP8B2, MUSTN1, ADSL, ZMYM6, KAT5, LOC100505932, BTBD6, ELP3, SNAP47, ITPA, KCNH4, MCUR1, LINC00339, LIN37, NFKBIB,
SMARCB1, TUT4, TRAPPC11, NOL7, ACTMAP, LOC100289561, S1PR5, PHF7, XRN2, SUGP2, FBXL15, SRPK2, MTCL2, ERO1B, MAVS, RIMS3, FAM174A, FOXD2, DDX12P, TRMT6, PCDHGB4, C6orf136, GINS1, TCP10L, THOC5,
STAG3L4, PCDHGA2, IGDCC4, CTHRC1, MAP2K2, DMTF1, UCKL1, EIF2D, GSDME, RAB4B, DMAC2, HNRNPA3P1, TGFBR1, PCDHGA8, PCDHGA12, GNAZ, ZCCHC3, TBCB, KCTD15, SDCBP2-AS1, PCDHGA4, LOC100506257, PCDHGA3, LRP3, FASTKD4,
ZNF358, UBOX5, PCDHGB5, LOC100293704, PCDHGC3, LAGE3, DTNB, UNC119, LMOD1, TRIM35, SNORD87, LINC01347, OSGEPL1, ALG13, KLRG1, RPP40, GNRHR, PCDHGC5, SFXN5, PCDHGC4, ZNF497, SEPT5-GP1BB, ASH1L-AS1, LOC100287015, SNORA17B,
HLA-L, TMEM44-AS1, SNORD51, PCDHGA11, PNCK, BCKDHA, THTPA, REEP2, MIR4453HG, PCDHGA7, PCDHGB3, MIA3, EXOC3, TRAPPC14, MAP2K7, PCDHGA1, GABBR1, PAPPA, TIGD7, INCA1, PDE4C, STK35, TMC3, UFC1, FARSA,
TOB2P1, GREB1, TFR2, HERC2P10, DCAF15, SCARNA15, LOC389247, ANKS3, EEF1E1-BLOC1S5, SNHG12, DUS3L, PMS2P5, MED11, RABL3, WDR13, BRAT1, BORCS7-ASMT, JUND, COPE, PCDHGB6, TAMALIN, AMOT, DOC2A, PCDHGA6, PCDHGB7,
GRIP1, NHP2, TMEM161B-DT, GSTA4, OPA3, STAG3L3, SNORD60, FASTKD5, SNORD99, LOC100289098, FTCDNL1, ZNF614, ZNF691, KDM4A, HCFC1R1, ISOC2, TIMM50, RPL26L1, MIF, SOWAHD, UBE2M, TTLL11, TIPRL, SNAPIN, MAN2C1,
RAB42, PCDHGA5, STC2, NDUFS5, LSM8, CNPY4, MDM4, UBXN8, SNRNP70, DCDC2B, MDC1, LHX4-AS1, NPAS1, PCNA-AS1, LOC728715, MIF-AS1, RBFA, CHST12, TIGD6, SMAD4, EID3, PCDHGA9, ZKSCAN4, PHKG1, CLIP3,
SPATA24, HAUS7, HDGFL3, SNRPB2, TMEM151A, EOLA2-DT, LZTS2, PARD6G, TFDP2, ARF1, PHYKPL, DCXR, WARS2, APBB3, PCBP4, PCDHGB2, THAP5, CCDC24, LRP4, TMEM230, LINC01061, ZNF76, KCNAB3, FLYWCH1, CAMTA2,
SEPTIN5, MXD4, TEX22, GNL1, PPP5C, HLA-DMA, FAM193B, ZNF610, LOC100505564, C19orf12, FAM228B, SH3BGR, MAN1C1, SIRT5, TRIM39-RPP21, MBD1, ECI2, UBOX5-AS1, PSMB5, SAYSD1, FUNDC2, C6orf52, NOL12, KCNAB2, MCRS1,
PRKACB, SHF, CCNL2, PMS2CL, TCFL5, TBC1D17, TARBP1, KATNB1, PANK4, TTC31, AP4M1, ACOX3, HEATR3, ZSCAN30, GPCPD1, LRP2BP, TSACC, TMEM143, PCDHGA10, NDUFA7, FPGT, ZFR2, HDDC2, SNTA1, LOC284600,
CLPB, TEX56P, MIR877, PDCD5, MC1R, LOC100507599, NKAP, TEX19, MAMDC4, ATP5IF1, MIR324, ALKBH4, MIR1914, UBL4A, CAMLG, FLYWCH2, SEPTIN7P2, MTHFSD, SESN2, CAVIN4, NIPSNAP2, HSF4, XTBD1, DHTKD1, LOC283038,
ERICH6, WASH2P, AS3MT, PTPRA, HHAT, TNKS2-DT, LOC100507520, RIN3, NXT1, PLCG1, SLC25A5, TRIM27, KCNIP2-AS1, SGF29, NUCB1, BNIP3, PUS7, NUDT7, RHBDL1, PARD6G-AS1, DERL3, AMPD2, DENND4B, GXYLT2, LOC644794,
SEPTIN1, FAXC, CCAR2, PDXDC2P, GPAT2, ZDHHC14, TMEM242, RPL17-C18orf32, JTB, MRPL42P5, ZSCAN26, KMT5C, ZNF749, NDUFA13, LOC100630923, KIAA1586, SNHG29, UBE2D4, RING1, AKT2, AUTS2, TSC22D1-AS1, PRKAR2B, IFI27L1, SNORD49A,
SCAND1, COL5A2, KLHL7, EFR3B, PILRB, SNRNP48, SLC35H1, RIMOC1, INKA1, ACAP3, RBCK1, RNF32-DT, LCAT, PCDHGB1, SND1, NRN1L, RGL4, LONRF1, NEURL1B, IFRD1, IMPDH1, RNASEH1-DT, C1QL4, ANKRD13C-DT, CCDC14,
SPEG, ZNF251, SSR4, CBY3, SH2B1, NSG1, HTATSF1, LOC100506634, ITGAL, ZBTB22, CRTC1, MRPS24, NPFF, CC2D1A, LAMTOR4, DENND5B, URGCP-MRPS24, FLVCR1-DT, SLC25A11, RNF187, DCTN6, SHLD1, SNORA71E, POLR2J, TUBGCP6,
NSUN5P1, MPLKIP, CRADD, MIR4691, MIR4750, TRAF7, GALK1, GGPS1, LOC642846, SH3BGRL, TNFSF4, PSMF1, ACAD11, HEXD, STX10, SNORD45A, PTMS, PARP1, CENPH, GARIN1A, FHOD3, PABPC1L, ALDH18A1, RPS17, LHPP,
TAF1C, SLC35B3, PELP1, HMGXB3, PTRHD1, ATP6V1B1, LDHB, C17orf75, DTX3, C20orf96, S100PBP, MAD2L2, SLC25A5-AS1, TOMM7, TAF1A-AS1, ZDHHC17, P3H3, GPC2, AGAP6, ARL8A, TRIP6, PCNA, CYP2D7, CSNK2A1, SLC12A5,
WRNIP1, NECAB3, TNK2-AS1, SPATA20, PIAS2, SNORD35B, LRRC41, SNHG11, NDUFA1, VPS37A, ERI3, RPP21, POLD2, TTC28, DNPH1, LOC100506473, SIRAL2, LOC100652972, TBC1D9B, SNORA61, RFX1, PEX1, FLOT1, TSSK6, ATP6V0B,
UBXN6, KLHL12, NDUFS2, HAUS4, BPHL, NR1H2, CCDC124, STARD4-AS1, CUL1, GHRL, LOC100507395, CDC25B, CHCHD2, SLC25A35, TBX1, ZNF335, ZNF18, ARHGEF25, H1-10-AS1, B9D2, ACOT13, MIR1229, TOMM40L, CABP7, GGT7,
TAF8, EXOSC10, SNORD58C
